Organism: Homo sapiens
Source: Probes & Drugs

Targets (5):
- PADI1 (peptidyl arginine deiminase 1): biochemical pActivity 6.02
- PADI2 (peptidyl arginine deiminase 2): biochemical pActivity 6.13
- PADI3 (peptidyl arginine deiminase 3): biochemical pActivity 6.77
- PADI4 (peptidyl arginine deiminase 4): biochemical pActivity 6.0
- TGM2 (transglutaminase 2): biochemical pActivity 5.7

Compound: ML325 Analog
